Organism: Schizosaccharomyces pombe
Source: Gene Ontology annotations
Aspect: molecular function
Evidence codes: ISO sequence orthology

Genes annotated directly (1):
- aur1: enables, ISO

GO term: inositol phosphoceramide synthase activity
Catalysis of the reaction: phytoceramide + inositol phosphate = inositol phosphoceramide + diacylglycerol.
Identifier: GO:0045140
Synonyms: IPC synthase activity
Parent terms: is a hexosyltransferase activity
